GO term: G-rich strand telomeric DNA binding
Species: Gallus gallus
Database: Gene Ontology annotations
Description: Binding to G-rich, single-stranded, telomere-associated DNA.
Identifier: GO:0098505
Parent terms: is a single-stranded telomeric DNA binding
Aspect: molecular function
Evidence codes: IBA biological aspect of ancestor; IEA electronic annotation

Genes annotated directly (2):
- POT1 (protection of telomeres 1): enables, IBA; IEA
- TERF2 (telomeric repeat binding factor 2): enables, IBA

Genes annotated directly: enables, IEA (5):
- RPA1 (replication protein A1)
- RPA2 (replication protein A2)
- A0A8V0XUV6
- NABP2 (nucleic acid binding protein 2)
- TERF1 (telomeric repeat binding factor 1)
